cerebral cavernous malformation
Rattus norvegicus, Alliance of Genome Resources disease annotations

A cerebrovascular disease that is characterized by dilated blood-filled capillaries lacking structural support.

Identifier: DOID:0060669
Synonyms: brain cavernous hemangioma; brain cavernous hemangiomas; CAM; Cavernous Angioma, Central Nervous System; Cavernous Angiomatous Malformation; cavernous angiomatous malformations
Parent terms: is a cavernous hemangioma; is a central nervous system hemangioma; is a cerebrovascular disease; is a Central Nervous System Vascular Malformations
Child terms with annotated genes: Familial Cerebral Cavernous Malformation (4)
Evidence codes: IEA electronic annotation

Associated genes (18):
- Pdcd10 (programmed cell death 10): implicated via orthology, IEA based on ccm-3 (Cel)
- Cdc42 (cell division cycle 42): implicated via orthology, IEA based on cdc-42 (Cel)
- Ccm2 (CCM2 scaffold protein): implicated via orthology, IEA based on ccm2 (Dre)
- Stk26 (serine/threonine kinase 26): implicated via orthology, IEA based on gck-1 (Cel)
- Ace (angiotensin I converting enzyme): implicated via orthology, IEA based on ACE (Hsa)
- Pik3ca (phosphatidylinositol-4,5-bisphosphate 3-kinase, catalytic subunit alpha): implicated via orthology, IEA based on PIK3CA (Hsa)
- Cdc42bpg (CDC42 binding protein kinase gamma): implicated via orthology, IEA based on mrck-1 (Cel)
- Cdc42bpb (CDC42 binding protein kinase beta): implicated via orthology, IEA based on mrck-1 (Cel)
- Rnf213 (ring finger protein 213): implicated via orthology, IEA based on rnf213a (Dre)
- Pten (phosphatase and tensin homolog): marker via orthology, IEA based on PTEN (Hsa)
- Map3k3 (mitogen activated protein kinase kinase kinase 3): implicated via orthology, IEA based on MAP3K3 (Hsa)
- Stk25 (serine/threonine kinase 25): implicated via orthology, IEA based on gck-1 (Cel)
- Stk24 (serine/threonine kinase 24): implicated via orthology, IEA based on gck-1 (Cel)
- Cdc42bpa (CDC42 binding protein kinase alpha): implicated via orthology, IEA based on mrck-1 (Cel)
- Flt1 (Fms related receptor tyrosine kinase 1): marker via orthology, IEA based on FLT1 (Hsa)
- Kdr (kinase insert domain receptor): marker via orthology, IEA based on KDR (Hsa)
- Krit1 (KRIT1, ankyrin repeat containing): implicated via orthology, IEA based on KRIT1 (Hsa), Krit1 (Mmu), kri-1 (Cel); IEA based on KRIT1 (Hsa)
- Pon1 (paraoxonase 1): implicated via orthology, IEA based on PON1 (Hsa)

Further genes annotated to more specific terms (1):
- Ptgis (prostaglandin I2 synthase)
